Organism: Homo sapiens
Source: GenCC gene-disease validity submissions

Genes (1):
- DOCK9 (dedicator of cytokinesis 9): limited (autosomal dominant, Ambry Genetics)

Disease: keratoconus
Identifier: MONDO:0015486
